Therapeutic Target Database, successful target

Drugs by highest clinical status
Approved: Lutetium Lu 177 dotatate (antagonist); Pasireotide (inhibitor)
Phase 3: ODT-8 (inhibitor)
Terminated: FR-121196 (modulator)
Investigative: SRA880 (antagonist); Des-AA1,2,5-[D-Nal8,IAmp9,(NalphaMe)Ser13]SRIF (inhibitor); Des-AA1,2,5-[(NalphaMe)D-Nal8,IAmp9]SRIF (inhibitor); Des-AA1,2,5-[D-Nal8,(NalphaMe)IAmp9,Tyr11]SRIF (inhibitor); Des-AA1,2,5-[(NalphaMe)Lys4,D-Nal8,IAmp9]SRIF (inhibitor); Des-AA1,2,5-[(NalphaMe)Cys3,D-Trp8,IAmp9]SRIF (inhibitor); Des-AA1,2,5-[D-Trp8,IAmp9,(NalphaMe)Thr12]SRIF (inhibitor); Des-AA1,2,5-[D-Nal8,IAmp9]SRIF (inhibitor); Des-AA1,2,5-[D-Nal8,IAmp9,(NalphaMe)Phe11]SRIF (inhibitor); Des-AA1,2,5-[D-Nal8,IAmp9,(NalphaMe)Cys14]SRIF (inhibitor); Des-AA1,2,5-[D-Trp8,IAmp9,Tyr11]Cbm-SRIF (inhibitor); Des-AA1,2,5-[D-Nal8,(NalphaMe)IAmp9]SRIF (inhibitor); Des-AA1,2,5-[D-Trp8,(NalphaMe)IAmp9,Tyr11]SRIF (inhibitor); Des-AA1,2,5-[D-Trp8,IAmp9,(NalphaMe)Cys14]SRIF (inhibitor); L-797,591 (agonist); Des-AA1,2,5-[(NalphaMe)Cys3,D-Nal8,IAmp9]SRIF (inhibitor); Des-AA1,5-[Tyr2,D-Trp8,IAmp9]SRIF CH-288 (inhibitor); Des-AA1,2,5-[D-Trp8,IAmp9,(NalphaMe)Ser13]SRIF (inhibitor); Des-AA1,2,5-[D-Trp8,IAmp9]SRIF CH-275 (inhibitor); Des-AA1,2,5-[D-Nal8,IAmp9,(NalphaMe)Thr12]SRIF (inhibitor); Des-AA1,4,5,13-[Tyr2,D-Trp8]-SRIF (inhibitor); L-817,818 (agonist); Des-AA1,2,5-[IAmp9,Tyr11]-SRIF (inhibitor); Des-AA1,5-[Tyr2,D-Trp8,(NalphaMe)IAmp9]Cbm-SRIF (inhibitor); Des-AA1,5-[Tyr2,D-Trp8,IAmp9]Cbm-SRIF (inhibitor); Des-AA1,5-[Tyr2,D-Trp8,(NalphaMe)IAmp9]SRIF (inhibitor); Des-AA1,2,5-[D-Trp8,IAmp9,m-I-Tyr11]Cbm-SRIF (inhibitor); Des-AA1,2,5,12,13-[D-Trp8,IAmp9]SRIF (inhibitor); Des-AA1,2,5-[D-Trp8,(NalphaMe)IAmp9]SRIF (inhibitor); Des-AA1,2,5-[D-Trp8,Tyr11]SRIF (inhibitor); Des-AA1,2,5,12,13-[D-Trp8]SRIF (inhibitor); SRIF-28 (inhibitor); 99mTc-MIP-1407 (modulator); Des-AA1,2,4,12,13-[D-Trp8]SRIF (inhibitor); Cytotoxin Peptide Conjugate (inhibitor); Des-AA1,2,4,13-[D-Trp8]SRIF (inhibitor); Des-AA5-[D-Trp8]SRIF (inhibitor); Des-AA1,2,4,5-[D-Trp8]SRIF (inhibitor); CGP 23996 (agonist); SRIF-14 (agonist); Des-AA1,2,4,5,13-[D-Trp8]-SRIF (inhibitor); SOMATOSTATIN (inhibitor)

Function: Receptor for somatostatin with higher affinity for somatostatin-14 than -28. This receptor is coupled via pertussis toxin sensitive G proteins to inhibition of adenylyl cyclase. In addition it stimulates phosphotyrosine phosphataseand Na(+)/H(+) exchanger via pertussis toxin insensitive G proteins.
Class: GPCR rhodopsin
Synonyms: Sst(1); Somatostatin receptor 1; SSTR1; SS1R; SRIF-2
Gene: SSTR1
Target: Somatostatin receptor type 1 (SSTR1)
